Organism: Homo sapiens
Source: TFLink, small-scale evidence

Targets (3):
- ETS2 (ETS proto-oncogene 2, transcription factor): chromatin immunoprecipitation assay, inferred by curator [GTRD, TRRUST]; PMID 29087512, 27924024, 22615925
- ETV6 (ETS variant transcription factor 6): chromatin immunoprecipitation assay, inferred by curator [GTRD, TRRUST]; PMID 29087512, 27924024, 22615925
- ETS1 (ETS proto-oncogene 1, transcription factor): inferred by curator [TRRUST]; PMID 29087512, 22615925

Transcription factor: ETV7 (ETS variant transcription factor 7)
